Organism: Homo sapiens
Source: ChEA3, ARCHS4 co-expression library
Content: the 300 genes whose expression follows the factor's most closely across public RNA-seq samples

Co-expressed genes (300):
SLC60A2P1, VDAC1P8, NTNG1, HTATSF1P1, NABP1, ARHGEF10, HMGN1P14, RPSAP48, LYPD4, RNF122, FEM1A, GDPGP1, BPNT1, PLEKHA3, SHOX, NOG, TTL, ZNF688, CFAP251, RPS3AP46, ZNF414, ARK2C, NEUROD2, CICP27, MIX23,
GPR35, GMFB, ATF6, IRF2BPL, KLLN, OSBPL6, HS3ST1, SCLY, EEF1A1P31, PLD5, TTC17, PDZD7, PITX1, DNAJB5P1, ZNF493, RAB12, LPIN3, MYO15A, SULT1A1, KCNJ2, LIPH, SLC4A1, EMX2, MARCKSL1P2, SRGAP1,
BTBD7P1, FKBP9P1, PDGFA, RBM22P2, SLITRK5, SPATA17, RPS6KA6, HEPACAM, ZNF302, HHAT, TXN2, PPARG, RHOXF2B, KLHL34, NDUFV3, COG8, RGS16, CNNM2, FAM124A, VRK3, HNRNPA1P40, SCYL3, GCM1, CEP43, MMAB,
NOVA2, SALL4, PCDHB1, PLAG1, SPATA4, LRRC37A, CCNI2, ZNG1C, MED19, CNR2, ZNF578, ARID3A, USP27X, CSF2RA, ALG14, MARVELD2, PCDHA5, HOXA5, BROX, PRRG3, ZNHIT1, MEMO1, RPL23AP48, BAP1, MTND5P21,
PTGIR, USP8, NUBPL, GJD2, RHD, DNASE1, PGBD4, CPEB1, ZNF557, RNF150, MRPS23, UQCRQ, TFAP4, LIN52, COX7B, KCNJ3, TSLIG1, AVL9, MTHFD2P1, ATAD3C, SLITRK4, TIMM50, PAQR7, MAFF, NEUROD1,
GPLD1, SLC25A48, COMMD4, ZC3H8, MAS1, SLC25A45, CEP41, FGF23, DAW1, BACH2, WIPF2, FANCD2, MORC2, TNFSF13B, BCDIN3D, STPG1, GPR85, FADS3, CDKL1, FBXL17, MOGAT3, PCNX2, UQCR10, APOBEC3D, UBTFL11,
BTN3A2, GPM6A, SLITRK2, COA8, HNF4A, IQGAP3, DPP6, RAD52, COX5A, FAM184B, LRRC69, TRIM41, PPARA, WIPF3, FZD5, ZNF26, DPPA4, RPL32P3, TBC1D7, SLC2A4, GTF2H5, DHX33, RPS6P21, CLSPN, ZC2HC1C,
TRPM4, CRIPT, STK33P1, MFN1, UBTFL8, ZBTB8A, CACNA1A, CNTLN, FOXL2, RANBP1, MRPL52, SCAND2P, ZNG1E, LCMT2, SCUBE1, NEDD4L, PDE11A, UQCR11, FGF8, TTC28, PPIL6, NXPE4, S1PR2, PAQR8, ESRRB,
DNMT3A, MARVELD3, SYT12, UQCC2, UBTFL9, METTL16, ZSWIM1, RPS27L, SNRPD1, AHDC1, MIXL1, CRB1, RHOXF2, MYADML, FPGT-TNNI3K, GSTO2, FIS1, COX17, GADD45GIP1, KRTAP5-4, NAALADL2, MTA2, ARHGEF26, SUZ12P1, NIFKP4,
LRTM1, PPM1N, MYO3B, COX7A2, NDUFA7, RPLP0P2, EXOSC6, SINHCAFP3, RPGRIP1, FOXP1, BMPR1B, SAMD11, ERCC4, OR9Q1, HAUS5, ELOB, CADM1, TPM4P1, RPL17P25, ATP5IF1, SCIN, OR7E126P, HES4, LPAR3, KRTCAP2,
RIC8B, SYAP1, APOOL, KXD1, MZT2A, HNRNPA1P54, NOCT, POLR2L, LSM3, MRPL21, MAST4, SYT14, OR8B7P, PSMB2, RPS15AP38, B3GNT7, DCUN1D3, ZNF333, TMEM258, ATP5MC1, CDT1, SPG7, AFMID, MRPL24, MZT2B,
PRKAR2A, ZBTB20, NME1, KCNJ15, RAD54L2, RRP15, EI24, KAT6A, LENG9, ZYG11A, HDHD3, RPL13AP3, PRELID1, UFD1, REXO1L4P, RPL23AP31, SENP2, IBA57, H4C15, NEK8, BOLA3, SENP5, MACC1, POLR2J, RPS8

Transcription factor: FOXD2 (forkhead box D2)
